Organism: Homo sapiens
Source: miEAA, miRWalk GO mature

microRNAs (3):
- hsa-miR-193b-3p
- hsa-miR-335-5p
- hsa-miR-92a-3p

microRNA set: GO0016814 hydrolase activity acting on carbon nitrogen but not peptide bonds in cyclic amidines
